# Prdm8 (PR domain containing 8)

Organism: Mus musculus
Source: TFLink, small-scale evidence

Targets (1):
- Cdh11 (cadherin 11): inferred by curator [TRRUST]; PMID 22284184, 29087512
